# Axon guidance mediated by netrin

Organism: Homo sapiens
Source: PANTHER Pathway, Enrichment Map gene sets

Genes (30):
RHOU, PLCG1, PIK3R5, UNC5D, PLCG2, UNC5C, UNC5B, NTNG1, NFATC4, VASP, NTNG2, RAC1, NTN4, PIK3R1, CDC42, PIK3R2, PIK3CG, PIK3R3, RAC2, NFATC2, NTN3, NTN1, DCC, PIK3C2A, ABLIM1,
PIK3CB, PIK3CA, PIK3C2B, NFATC3, PIK3CD

Identifier: P00009
